regulation of endodeoxyribonuclease activity
Mus musculus, Gene Ontology annotations

Any process that modulates the frequency, rate or extent of endodeoxyribonuclease activity, the hydrolysis of ester linkages within deoxyribonucleic acid by creating internal breaks.

Identifier: GO:0032071
Parent terms: is a regulation of catalytic activity
Child terms with annotated genes: positive regulation of endodeoxyribonuclease activity (1)
Aspect: biological process
Evidence codes: ISO sequence orthology; ISS sequence or structural similarity

Genes annotated directly (1):
- Sirt1 (sirtuin 1): involved in, ISS; ISO

Further genes annotated to more specific terms (1):
- Akt1 (Akt serine/threonine kinase 1)
